isoprenoid biosynthetic process
Schizosaccharomyces pombe, Gene Ontology annotations

The chemical reactions and pathways resulting in the formation of an isoprenoid compound, isoprene (2-methylbuta-1,3-diene) or compounds containing or derived from linked isoprene (3-methyl-2-butenylene) residues.

Identifier: GO:0008299
Synonyms: isoprenoid anabolism; isoprenoid biosynthesis; isoprenoid formation; isoprenoid synthesis
Parent terms: is a isoprenoid metabolic process; is a lipid biosynthetic process
Child terms with annotated genes: isopentenyl diphosphate biosynthetic process (5); polyprenol biosynthetic process (1); terpenoid biosynthetic process (8)
Aspect: biological process
Evidence codes: IBA biological aspect of ancestor; IDA direct assay; IEA electronic annotation; IMP mutant phenotype

Genes annotated directly (3):
- dlp1 (decaprenyl diphosphate synthase subunit 2 Dlp1): involved in, IMP PMID:14519123; IMP PMID:24911838; IBA
- dps1 (decaprenyl diphosphate synthase subunit Dps1): involved in, IDA PMID:14519123; IMP PMID:24911838; IEA; IBA
- hmg1 (3-hydroxy-3-methylglutaryl-CoA reductase Hmg1): involved in, IEA; IBA

Genes annotated directly: involved in, IEA (7):
erg12, fps1, hcs1, idi1, mvd1, ppt1, spo9

Further genes annotated to more specific terms (7):
- dpm1 (dolichyl-phosphate beta-D-mannosyltransferase catalytic subunit Dpm1)
- dpm2 (dolichol-phosphate mannosyltransferase regulatory subunit Dpm2)
- dpm3 (dolichol-phosphate mannosyltransferase subunit 3)
- erg7 (lanosterol synthase Erg7)
- erg8 (phosphomevalonate kinase)
- rer2 (cis-prenyltransferase)
- sec59 (dolichol kinase Sec59)
